C16orf70
Homo sapiens, Enrichr library BioPlex 2017

Set type: proteins that physically interact with the named protein or belong to its complex
Resource: http://bioplex.hms.harvard.edu/

Genes (26):
- MAGEE1 (MAGE family member E1)
- ZBTB16 (zinc finger and BTB domain containing 16)
- FBXO30 (F-box protein 30)
- TGM3 (transglutaminase 3)
- CALML5 (calmodulin like 5)
- ANK3 (ankyrin 3)
- SERPINB4 (serpin family B member 4)
- NUP35 (nucleoporin 35)
- CELA2B (chymotrypsin like elastase 2B)
- POF1B (POF1B actin binding protein)
- SBSN (suprabasin)
- OCRL (OCRL inositol polyphosphate-5-phosphatase)
- S100A7 (S100 calcium binding protein A7)
- WIPI2 (WD repeat domain, phosphoinositide interacting 2)
- BCAS3 (BCAS3 microtubule associated cell migration factor)
- SERPINA3 (serpin family A member 3)
- CST6 (cystatin E/M)
- CALML3 (calmodulin like 3)
- AZGP1 (alpha-2-glycoprotein 1, zinc-binding)
- MASTL (microtubule associated serine/threonine kinase like)
- APPL1 (adaptor protein, phosphotyrosine interacting with PH domain and leucine zipper 1)
- PPFIA1 (PPFI scaffold protein A1)
- POMP (proteasome maturation protein)
- NEFH (neurofilament heavy chain)
- PSMG2 (proteasome assembly chaperone 2)
- SERPINB3 (serpin family B member 3)
